Organism: Mus musculus
Source: Mouse Genome Informatics, Mammalian Phenotype annotations of single-gene genotypes

Genes whose perturbation gives this phenotype (1):
- Fgf10 (fibroblast growth factor 10): Fgf10<tm1Ska>/Fgf10<tm1Ska> PMID:11062007

Phenotype: abnormal stomach submucosa morphology
any structural anomaly of the fibrous connective tissue layer beneath the stomach mucosa
Identifier: MP:0010794
Parent terms: is a abnormal stomach wall morphology
